Gene set: Cytidine (HMDB00089)
Species: Homo sapiens
Database: Enrichr library HMDB Metabolites
Set type: enzymes and proteins linked to a metabolite
Resource: http://www.hmdb.ca/downloads

Genes (15):
- AICDA (activation induced cytidine deaminase)
- APOBEC3H (apolipoprotein B mRNA editing enzyme catalytic subunit 3H)
- CDA (cytidine deaminase)
- CELF2 (CUGBP Elav-like family member 2)
- GNE (glucosamine (UDP-N-acetyl)-2-epimerase/N-acetylmannosamine kinase)
- NT5C (5', 3'-nucleotidase, cytosolic)
- NT5C1A (5'-nucleotidase, cytosolic IA)
- NT5C1B (5'-nucleotidase, cytosolic IB)
- NT5C2 (5'-nucleotidase, cytosolic II)
- NT5C3A (5'-nucleotidase, cytosolic IIIA)
- NT5M (5',3'-nucleotidase, mitochondrial)
- UCK1 (uridine-cytidine kinase 1)
- UCK2 (uridine-cytidine kinase 2)
- UCKL1 (uridine-cytidine kinase 1 like 1)
- ZNF638 (zinc finger protein 638)
